# U4 snRNA binding

Organism: Bos taurus
Source: Gene Ontology annotations
Aspect: molecular function
Evidence codes: IBA biological aspect of ancestor; IEA electronic annotation

Binding to a U4 small nuclear RNA (U4 snRNA).

Genes annotated directly (2):
- PRPF4 (pre-mRNA splicing tri-snRNP complex factor PRPF4): enables, IBA
- PAAF1 (proteasomal ATPase associated factor 1): enables, IBA

Genes annotated directly: enables, IEA (6):
LOC112442478, LOC112447595, PRPF31, DDX39B, LOC112444378, GEMIN5

Complexes and other annotated entities (4):
- lncRNA (ENSBTAG00000058126.1): enables, IEA
- lncRNA (ENSBTAG00000069653.1): enables, IEA
- U6 spliceosomal RNA (ENSBTAG00000044273.2): enables, IEA
- U6 spliceosomal RNA (ENSBTAG00000044849.2): enables, IEA

Identifier: GO:0030621
Parent terms: is a snRNA binding
